iModulon: MarR iModulon
Species: Mycobacterium tuberculosis H37Rv
Database: iModulonDB, dataset modulome
Regulator: marR
Function: Transcription factor that regulates the response to acid stress
Category: Acid Stress
Overlap with the known regulon: precision 0%, recall 0%
Method: independent component analysis of an RNA expression compendium
Expression variance explained: 1.08%

Member genes:
- Rv0195: two component transcriptional regulator [Transcription]
- PPE11 (Rv0453): PPE family protein PPE11 [Cell motility]
- Rv0575c: oxidoreductase [Energy production and conversion]
- Rv1116: hypothetical protein
- Rv1375: hypothetical protein [Function unknown]
- Rv1376: hypothetical protein [Function unknown]
- Rv1403c: methyltransferase [Secondary metabolites biosynthesis, transport, and catabolism]
- Rv1405c: methyltransferase [Secondary metabolites biosynthesis, transport, and catabolism]
- Rv1507A: hypothetical protein
- Rv1682: hypothetical protein [Cell cycle control, cell division, chromosome partitioning]
- PPE23 (Rv1706c): PPE family protein PPE23 [Cell motility]
- rpfD (Rv2389c): resuscitation-promoting factor RpfD [Cell wall/membrane/envelope biogenesis]
- Rv2390c: hypothetical protein
- PPE61 (Rv3532): PPE family protein PPE61 [Cell motility]
- Rv3745c: hypothetical protein [Carbohydrate transport and metabolism]
- PE34 (Rv3746c): PE family protein PE34 [Function unknown]
